gray matter
Mus musculus, Alliance of Genome Resources curated wild-type expression

Identifier: EMAPA:37596
Parent terms: part of central nervous system
Child terms with annotated genes: brain gray matter (7433); spinal cord gray matter (279)
Aspect: anatomical structure
Further genes annotated only to more specific terms: 7456

Genes expressed here (1):
- Pde11a (phosphodiesterase 11A): (TS28, immunohistochemistry) PMID:33127481
